selegiline
Homo sapiens, DSigDB

Evidence: PubChem bioassay activity

Targets (1):
- CYP1A2 (cytochrome P450 family 1 subfamily A member 2)
